Organism: Homo sapiens
Source: miEAA, miRWalk GO mature

microRNAs (7):
hsa-miR-218-5p, hsa-miR-155-5p, hsa-miR-181a-5p, hsa-miR-16-5p, hsa-miR-132-3p, hsa-miR-15b-5p, hsa-miR-124-3p

microRNA set: GO0007035 vacuolar acidification
